GO term: type 4 melanocortin receptor binding
Species: Rattus norvegicus
Database: Gene Ontology annotations
Description: Binding to a type 4 melanocortin receptor.
Identifier: GO:0031782
Parent terms: is a melanocortin receptor binding
Aspect: molecular function
Evidence codes: IBA biological aspect of ancestor; IEA electronic annotation; ISO sequence orthology

Genes annotated directly (4):
- Asip (agouti signaling protein): enables, ISO
- Mrap (melanocortin 2 receptor accessory protein): enables, IBA; ISO
- Mrap2 (melanocortin 2 receptor accessory protein 2): enables, IBA; IEA; ISO
- Pomc (proopiomelanocortin): enables, ISO
